# positive regulation of cell growth

Organism: Danio rerio
Source: Gene Ontology annotations
Aspect: biological process
Evidence codes: IBA biological aspect of ancestor; ISS sequence or structural similarity

Any process that activates or increases the frequency, rate, extent or direction of cell growth.

Genes annotated directly (4):
- supv3l1 (SUV3-like helicase): involved in, ISS
- dnph1 (2'-deoxynucleoside 5'-phosphate N-hydrolase 1): involved in, ISS
- slc44a4 (solute carrier family 44 member 4): involved in, ISS
- rptor (regulatory associated protein of MTOR, complex 1): involved in, IBA

Further genes annotated to more specific terms (9):
cdh2, dscamb, jupa, l1cama, l1camb, mxra5a, nsmfb, shtn1, spast

Identifier: GO:0030307
Synonyms: up regulation of cell growth; up-regulation of cell growth; upregulation of cell growth
Parent terms: is a regulation of cell growth; is a positive regulation of growth; is a positive regulation of cellular process
Regulates: positively regulates cell growth
Child terms with annotated genes: positive regulation of axon extension (9)
